Relations of Homo sapiens H2BC7 in curated interaction databases, through Pathway Commons

H2BC7 interacts with ACOT2 (IntAct/BioGRID) [PMID 25281560]; ACTB (IntAct) [PMID 15047060]; ACTL6A (BioGRID) [PMID 33961781, 34079125]; ACTL6B (BioGRID) [PMID 33961781]; ACTR6 (IntAct/BioGRID) [PMID 24463511, 25281560, 33961781]; ADARB1 (BioGRID) [PMID 32433965]; ADNP (BioGRID) [PMID 34079125]; AHCTF1 (BioGRID) [PMID 34079125]; ALKBH5 (BioGRID) [PMID 34079125]; ALYREF (BioGRID) [PMID 34079125]; ANLN (IntAct/BioGRID) [PMID 25281560, 34079125]; ANP32E (IntAct/BioGRID) [PMID 24463511, 33961781]; ANXA1 (IntAct) [PMID 15047060]; ANXA2 (IntAct) [PMID 15047060]; ANXA6 (IntAct) [PMID 15047060]; AP1B1 (BioGRID) [PMID 33961781]; AP2M1 (IntAct/BioGRID) [PMID 32296183]; AR (BioGRID) [PMID 32814769]; ARHGAP11A (IntAct/BioGRID) [PMID 25281560]; ARID3A (BioGRID) [PMID 34079125]; ARID4A (IntAct/BioGRID) [PMID 25281560]; ARID4B (IntAct/BioGRID) [PMID 25281560, 34079125]; ARID5B (BioGRID) [PMID 33961781]; ARL6IP4 (IntAct/BioGRID) [PMID 25281560]; ASH2L (BioGRID) [PMID 34079125].
H2BC7 interacts with ATAD2 (IntAct/BioGRID) [PMID 25281560, 34079125]; ATAD5 (IntAct/BioGRID) [PMID 25281560, 34079125]; ATF1 (BioGRID) [PMID 34079125]; ATG12 (IntAct) [PMID 17353931]; ATP5F1A (IntAct) [PMID 15047060]; ATRX (BioGRID) [PMID 34079125]; ATXN7 (IntAct) [PMID 15115762]; AURKB (IntAct/BioGRID) [PMID 25281560, 34079125]; BABAM2 (IntAct/BioGRID) [PMID 25281560]; BANF1 (BioGRID) [PMID 34079125]; BAP1 (BioGRID) [PMID 35446349]; BARD1 (IntAct/BioGRID) [PMID 25281560]; BAZ1A (BioGRID) [PMID 34079125]; BAZ1B (BioGRID) [PMID 34079125]; BAZ2A (BioGRID) [PMID 34079125]; BBX (IntAct/BioGRID) [PMID 25281560, 34079125]; BCL10 (IntAct/BioGRID) [PMID 17353931]; BCL7C (BioGRID) [PMID 34079125]; BCOR (BioGRID) [PMID 34079125]; BCORL1 (IntAct/BioGRID) [PMID 25281560]; BIRC5 (IntAct/BioGRID) [PMID 25281560]; BLM (BioGRID) [PMID 34079125]; BMI1 (IntAct/BioGRID) [PMID 34316702]; BMS1 (BioGRID) [PMID 34079125]; BOP1 (BioGRID) [PMID 34079125].
H2BC7 interacts with BPTF (BioGRID) [PMID 34079125]; BRCA1 (IntAct/BioGRID) [PMID 25281560, 34079125]; BRD1 (IntAct/BioGRID) [PMID 25281560, 34079125]; BRD2 (IntAct/BioGRID) [PMID 25281560, 34079125]; BRD3 (IntAct/BioGRID) [PMID 25281560, 34079125]; BRD4 (BioGRID) [PMID 31239290, 34079125]; BRD7 (BioGRID) [PMID 34079125]; BRD8 (IntAct/BioGRID) [PMID 24463511, 25281560, 33961781, 34079125]; BRPF1 (BioGRID) [PMID 34079125]; BTF3 (BioGRID) [PMID 33644029]; BUD31 (BioGRID) [PMID 34079125]; BYSL (BioGRID) [PMID 34079125]; C16orf87 (BioGRID) [PMID 33961781]; C17orf49 (IntAct/BioGRID) [PMID 25281560, 34079125]; C1QBP (BioGRID) [PMID 34079125]; C1orf174 (BioGRID) [PMID 34079125]; C1orf52 (BioGRID) [PMID 34079125]; C9orf78 (IntAct/BioGRID) [PMID 25281560]; CACTIN (BioGRID) [PMID 34079125]; CBX1 (IntAct/BioGRID/HPRD) [PMID 17158748, 21888893, 34079125]; CBX2 (IntAct/BioGRID) [PMID 21282530, 25281560, 34079125]; CBX3 (BioGRID) [PMID 34079125]; CBX4 (IntAct/BioGRID) [PMID 25281560]; CBX5 (BioGRID/HPRD) [PMID 17158748, 34079125]; CBX8 (IntAct/BioGRID) [PMID 25281560, 34079125].
H2BC7 interacts with CCDC25 (IntAct/BioGRID) [PMID 25281560, 34079125]; CCDC47 (BioGRID) [PMID 34079125]; CCDC59 (IntAct/BioGRID) [PMID 25281560]; CCDC71L (IntAct/BioGRID) [PMID 25281560, 34079125]; CCDC86 (IntAct/BioGRID) [PMID 25281560, 34079125]; CCNA2 (IntAct/BioGRID) [PMID 25281560]; CD4 (IntAct) [PMID 15047060]; CD81 (BioGRID) [PMID 23463506]; CDC73 (BioGRID) [PMID 34079125]; CDCA2 (IntAct/BioGRID) [PMID 25281560, 34079125]; CDCA5 (IntAct/BioGRID) [PMID 25281560, 34079125]; CDCA8 (IntAct/BioGRID) [PMID 25281560, 34079125]; CDS2 (BioGRID) [PMID 34079125]; CDYL (IntAct/BioGRID) [PMID 25281560, 33961781, 34079125]; CENPC (IntAct/BioGRID) [PMID 25281560, 34079125]; CENPT (IntAct/BioGRID) [PMID 25281560, 34079125]; CENPV (IntAct/BioGRID) [PMID 25281560, 34079125]; CETN2 (BioGRID) [PMID 33961781]; CFDP1 (BioGRID) [PMID 33961781, 34079125]; CFTR (IntAct) [PMID 35156780]; CHAF1A (BioGRID) [PMID 34079125]; CHAF1B (BioGRID) [PMID 34079125]; CHAMP1 (BioGRID) [PMID 34079125]; CHD1 (BioGRID) [PMID 34079125]; CHD1L (IntAct/BioGRID) [PMID 25281560].
H2BC7 interacts with CHD3 (BioGRID) [PMID 34079125]; CHD4 (BioGRID) [PMID 34079125]; CHD6 (IntAct/BioGRID) [PMID 25281560]; CHD7 (BioGRID) [PMID 34079125]; CHD8 (BioGRID) [PMID 34079125]; CHMP4B (IntAct/BioGRID) [PMID 25281560]; CHMP4C (BioGRID) [PMID 31586073]; CHMP5 (IntAct/BioGRID) [PMID 25281560]; CIZ1 (IntAct/BioGRID) [PMID 25281560, 34079125]; CKAP2 (IntAct/BioGRID) [PMID 25281560]; CMAS (IntAct/BioGRID) [PMID 25281560, 34079125]; CMTR1 (IntAct/BioGRID) [PMID 25281560, 34079125]; CMYA5 (IntAct) [PMID 19343720]; COX15 (IntAct/BioGRID) [PMID 29128334]; CPVL (IntAct/BioGRID) [PMID 25281560]; CRAMP1 (BioGRID) [PMID 33961781]; CSNK2A2 (BioGRID) [PMID 34079125]; CTCF (BioGRID) [PMID 34079125]; CTDSPL2 (BioGRID) [PMID 34079125]; CUL3 (IntAct/BioGRID) [PMID 25281560, 35563538]; CUL4A (IntAct/BioGRID) [PMID 25281560]; CUX1 (BioGRID) [PMID 34079125]; CWC27 (BioGRID) [PMID 34079125]; CWF19L1 (BioGRID) [PMID 34079125]; CXXC1 (BioGRID) [PMID 33961781].
H2BC7 interacts with DACH1 (BioGRID) [PMID 34079125]; DDX10 (BioGRID) [PMID 34079125]; DDX21 (HPRD) [PMID 17158748]; DDX31 (BioGRID) [PMID 34079125]; DDX3X (IntAct) [PMID 15047060]; DDX42 (BioGRID) [PMID 34079125]; DDX49 (IntAct/BioGRID) [PMID 25281560, 34079125]; DDX5 (IntAct) [PMID 15047060]; DDX55 (IntAct/BioGRID) [PMID 25281560, 34079125]; DDX56 (IntAct/BioGRID) [PMID 17353931, 34079125]; DDX59 (IntAct/BioGRID) [PMID 25281560]; DEK (BioGRID/HPRD) [PMID 17158748, 34079125]; DHRS2 (IntAct) [PMID 15047060]; DHX16 (BioGRID) [PMID 34079125]; DHX37 (BioGRID) [PMID 34079125]; DHX38 (BioGRID) [PMID 34079125]; DHX8 (BioGRID) [PMID 34079125]; DIDO1 (BioGRID) [PMID 34079125]; DLD (IntAct/BioGRID) [PMID 29128334]; DLG3 (IntAct/BioGRID) [PMID 17353931]; DLGAP5 (IntAct/BioGRID) [PMID 25281560]; DMAP1 (IntAct/BioGRID) [PMID 24463511, 33961781, 34079125]; DNAJC17 (IntAct/BioGRID) [PMID 25281560, 34079125]; DNAJC2 (IntAct/DIP) [PMID 21179169]; DNAJC8 (BioGRID) [PMID 34079125].
H2BC7 interacts with DNAJC9 (BioGRID) [PMID 34079125]; DNMT1 (BioGRID) [PMID 34079125]; DNMT3A (IntAct/BioGRID) [PMID 25281560, 34079125]; DNTTIP1 (IntAct/BioGRID) [PMID 25281560]; DNTTIP2 (BioGRID) [PMID 34079125]; DOK2 (IntAct) [PMID 31980649]; DPF2 (IntAct/BioGRID) [PMID 25281560]; DYNLL2 (IntAct/BioGRID) [PMID 25281560]; E2F1 (BIND) [PMID 12808131]; E2F6 (BioGRID) [PMID 34079125]; EBNA1BP2 (BioGRID) [PMID 34079125]; EDF1 (BioGRID) [PMID 34079125]; EED (BioGRID) [PMID 34079125]; EEF1B2 (IntAct) [PMID 15047060]; EGFR (IntAct) [PMID 15657067]; EHMT1 (BioGRID) [PMID 34079125]; EHMT2 (IntAct/BioGRID) [PMID 25281560, 34079125]; EIF3B (IntAct) [PMID 15047060]; EIF3C (IntAct) [PMID 15047060]; EIF3D (IntAct) [PMID 15047060]; EIF3E (IntAct) [PMID 15047060]; EIF3I (IntAct) [PMID 15047060]; EIF3K (IntAct) [PMID 15047060]; EIF3M (IntAct) [PMID 15047060]; EIF4A2 (IntAct) [PMID 15047060].
H2BC7 interacts with EIF4A3 (IntAct/BioGRID) [PMID 23084401]; EIF4H (IntAct/BioGRID) [PMID 25281560]; ELAC2 (IntAct/BioGRID) [PMID 25281560]; ELF1 (BioGRID) [PMID 34079125]; ELF2 (IntAct/BioGRID) [PMID 25281560, 34079125]; ELF3 (IntAct) [PMID 17353931]; ELK4 (IntAct) [PMID 31980649]; ELOA (BioGRID) [PMID 34079125]; EME1 (IntAct/BioGRID) [PMID 25281560]; ENO1 (IntAct/BioGRID) [PMID 15047060, 22658674]; EP400 (IntAct/BioGRID) [PMID 24463511, 33961781, 34079125]; EPC1 (IntAct/BioGRID) [PMID 24463511, 33961781]; EPC2 (IntAct/BioGRID) [PMID 24463511, 33961781]; ERCC1 (BioGRID) [PMID 34079125]; ERCC4 (BioGRID) [PMID 34079125]; ERCC5 (BioGRID) [PMID 34079125]; ESCO2 (IntAct/BioGRID) [PMID 25281560]; ESF1 (BioGRID) [PMID 34079125]; ESR1 (BioGRID) [PMID 20348541]; ESS2 (IntAct/BioGRID) [PMID 25281560, 34079125]; EXOSC10 (BioGRID) [PMID 34079125]; EXOSC3 (BioGRID) [PMID 34079125]; EXOSC6 (BioGRID) [PMID 34079125]; EXOSC8 (BioGRID) [PMID 34079125]; EXOSC9 (BioGRID) [PMID 34079125].
H2BC7 interacts with FAM169A (IntAct/BioGRID) [PMID 25281560, 34079125]; FAM50A (BioGRID) [PMID 34079125]; FANCI (BioGRID) [PMID 34079125]; FARSB (IntAct) [PMID 15047060]; FEN1 (BioGRID) [PMID 34079125]; FH (IntAct/DIP/BioGRID) [PMID 26237645]; FLYWCH2 (IntAct/BioGRID) [PMID 25281560, 34079125]; FOXC1 (IntAct/BioGRID) [PMID 25281560, 34079125]; FOXM1 (IntAct/BioGRID) [PMID 25281560]; FRG1 (IntAct/BioGRID) [PMID 25281560, 34079125]; FTO (BioGRID) [PMID 34079125]; FUS (BioGRID) [PMID 34079125]; GAPDH (IntAct) [PMID 15047060]; GATAD2A (BioGRID) [PMID 34079125]; GATAD2B (BioGRID) [PMID 34079125]; GH1 (IntAct) [PMID 17353931]; GINS3 (BioGRID) [PMID 33961781]; GLYR1 (BioGRID) [PMID 34079125]; GNAI2 (IntAct) [PMID 15047060]; GNL2 (BioGRID) [PMID 34079125]; GNL3L (IntAct/BioGRID) [PMID 25281560, 34079125]; GON4L (IntAct/BioGRID) [PMID 25281560, 33961781]; GPALPP1 (IntAct/BioGRID) [PMID 25281560, 34079125]; GPATCH4 (BioGRID) [PMID 34079125]; GPKOW (BioGRID) [PMID 34079125].
H2BC7 interacts with GRB2 (IntAct) [PMID 31980649]; GRHL1 (IntAct) [PMID 35013237]; GTF2B (BioGRID) [PMID 34079125]; GTF2E2 (BioGRID) [PMID 34079125]; GTF2F1 (BioGRID) [PMID 34079125]; GTF2F2 (BioGRID) [PMID 34079125]; GTF2I (BioGRID) [PMID 34079125]; GTF3C1 (BioGRID) [PMID 34079125]; GTF3C2 (IntAct/BioGRID) [PMID 25281560, 34079125]; GTF3C4 (BioGRID) [PMID 34079125]; H1-1 (HPRD) [PMID 17158748]; H1-2 (HPRD) [PMID 17158748]; H1-6 (BioGRID) [PMID 33961781]; H2AC1 (IntAct) [PMID 27992841]; H2AC11 (IntAct/BioGRID) [PMID 24463511, 27462807, 33961781]; H2AC12 (DIP) [PMID 26237645]; H2AC13 (IntAct/BioGRID) [PMID 24463511, 27462807, 33961781]; H2AC15 (IntAct/BioGRID) [PMID 24463511, 27462807, 33961781]; H2AC16 (IntAct/BioGRID) [PMID 24463511, 27462807, 33961781]; H2AC17 (IntAct/BioGRID) [PMID 24463511, 27462807, 33961781]; H2AC18 (IntAct/BioGRID) [PMID 25281560, 34079125]; H2AC19 (IntAct/BioGRID) [PMID 25281560, 34079125]; H2AC21 (BioGRID) [PMID 33961781, 34079125]; H2AX (BioGRID/HPRD) [PMID 16522924, 17158748, 33961781, 34079125]; H2AZ1 (IntAct/DIP/BioGRID) [PMID 24463511, 26237645, 33961781, 34079125].
H2BC7 interacts with H2BC11 (BioGRID) [PMID 33961781]; H2BC17 (BioGRID) [PMID 34079125]; H2BC18 (BioGRID) [PMID 34079125]; H2BC3 (DIP) [PMID 26237645]; H3-3A (DIP/HPRD) [PMID 17158748, 26237645]; H3-3B (DIP/HPRD) [PMID 17158748, 26237645]; H3-7 (BioGRID) [PMID 33961781]; H3C1 (IntAct) [PMID 15115762, 24463511, 27992841]; H3C10 (IntAct) [PMID 15115762, 24463511, 27992841]; H3C11 (IntAct) [PMID 15115762, 24463511, 27992841]; H3C12 (IntAct) [PMID 15115762, 24463511, 27992841]; H3C13 (BioGRID) [PMID 29104064]; H3C14 (BioGRID) [PMID 29104064]; H3C15 (BioGRID) [PMID 29104064]; H3C2 (IntAct) [PMID 15115762, 24463511, 27992841]; H3C3 (IntAct) [PMID 15115762, 24463511, 27992841]; H3C4 (IntAct) [PMID 15115762, 24463511, 27992841]; H3C6 (IntAct) [PMID 15115762, 24463511, 27992841]; H3C7 (IntAct) [PMID 15115762, 24463511, 27992841]; H3C8 (IntAct) [PMID 15115762, 24463511, 27992841]; H4C1 (IntAct/DIP/BioGRID) [PMID 24463511, 26237645, 27992841, 34079125]; H4C11 (IntAct/DIP/BioGRID) [PMID 24463511, 26237645, 27992841, 34079125]; H4C12 (IntAct/DIP/BioGRID) [PMID 24463511, 26237645, 27992841, 34079125]; H4C13 (IntAct/DIP/BioGRID) [PMID 24463511, 26237645, 27992841, 34079125]; H4C14 (IntAct/DIP/BioGRID) [PMID 24463511, 26237645, 27992841, 34079125].
H2BC7 interacts with H4C15 (IntAct/DIP/BioGRID) [PMID 24463511, 26237645, 27992841, 34079125]; H4C16 (IntAct/DIP/BioGRID) [PMID 24463511, 26237645, 27992841, 34079125]; H4C2 (IntAct/DIP/BioGRID) [PMID 24463511, 26237645, 27992841, 34079125]; H4C3 (IntAct/DIP/BioGRID) [PMID 24463511, 26237645, 27992841, 34079125]; H4C4 (IntAct/DIP/BioGRID) [PMID 24463511, 26237645, 27992841, 34079125]; H4C5 (IntAct/DIP/BioGRID) [PMID 24463511, 26237645, 27992841, 34079125]; H4C6 (IntAct/DIP/BioGRID) [PMID 24463511, 26237645, 27992841, 34079125]; H4C8 (IntAct/DIP/BioGRID) [PMID 24463511, 26237645, 27992841, 34079125]; H4C9 (IntAct/DIP/BioGRID) [PMID 24463511, 26237645, 27992841, 34079125]; HDAC1 (BioGRID/HPRD) [PMID 17158748, 33961781]; HDGF (IntAct/BioGRID) [PMID 21907836, 25281560, 34079125]; HDGFL2 (BioGRID) [PMID 34079125]; HEATR1 (BioGRID) [PMID 34079125]; HELLS (IntAct/BioGRID) [PMID 25281560, 34079125]; HEXIM1 (BioGRID) [PMID 29845934]; HIRIP3 (IntAct/BioGRID) [PMID 25281560, 34079125]; HMG20A (BioGRID) [PMID 33961781, 34079125]; HMGA1 (BioGRID) [PMID 34079125]; HMGA2 (BioGRID) [PMID 34079125]; HMGB2 (IntAct/BioGRID) [PMID 25281560]; HMGB3 (BioGRID) [PMID 34079125]; HMGN1 (BioGRID) [PMID 34079125]; HMGXB4 (BioGRID) [PMID 34079125]; HNF4A (BIND) [PMID 14988562]; HNRNPA1 (IntAct) [PMID 15047060].
H2BC7 interacts with HNRNPA2B1 (IntAct) [PMID 15047060]; HNRNPD (IntAct/BioGRID) [PMID 15047060, 26318153]; HNRNPH1 (IntAct) [PMID 15047060]; HOXB9 (IntAct/BioGRID) [PMID 25281560]; HP1BP3 (BioGRID) [PMID 34079125]; HPF1 (BioGRID) [PMID 28190768]; HSP90AA1 (IntAct) [PMID 15047060]; HSP90AB1 (IntAct) [PMID 15047060]; HSPA6 (HPRD) [PMID 17158748]; HSPA8 (IntAct) [PMID 15047060]; HSPD1 (IntAct) [PMID 15047060]; ICAM1 (BioGRID) [PMID 23463506]; IGBP1 (IntAct/BioGRID) [PMID 25281560]; IGSF8 (BioGRID) [PMID 23463506]; IK (BioGRID) [PMID 34079125]; IKBKE (IntAct) [PMID 17353931]; IL33 (IntAct) [PMID 18688256]; ILKAP (BioGRID) [PMID 34079125]; INCENP (IntAct/BioGRID) [PMID 25281560, 34079125]; ING3 (IntAct/BioGRID) [PMID 24463511, 33961781]; INTS1 (BioGRID) [PMID 34079125]; INTS3 (BioGRID) [PMID 34079125]; IPO4 (BioGRID) [PMID 34079125]; IPO9 (IntAct/BioGRID) [PMID 24463511, 25281560, 33961781, 34079125]; ITGA4 (BioGRID) [PMID 22623428].
H2BC7 interacts with IWS1 (IntAct/BioGRID) [PMID 25281560, 34079125]; JADE3 (IntAct/BioGRID) [PMID 25281560]; JUN (IntAct) [PMID 25609649]; KAT5 (IntAct/BioGRID) [PMID 24463511, 33961781]; KAT7 (IntAct/BioGRID) [PMID 25281560, 34079125]; KAT8 (IntAct/BioGRID) [PMID 25281560, 34079125]; KBTBD6 (IntAct/BioGRID) [PMID 25281560, 34079125]; KDM1A (BioGRID) [PMID 34079125]; KDM1B (IntAct/BioGRID) [PMID 25281560]; KDM2A (IntAct/BioGRID) [PMID 25281560, 34079125]; KDM2B (BioGRID) [PMID 34079125]; KDM4B (IntAct/BioGRID) [PMID 25281560]; KIAA1143 (BioGRID) [PMID 34079125]; KIF18A (IntAct/BioGRID) [PMID 25281560]; KIF18B (IntAct/BioGRID) [PMID 25281560, 34079125]; KIF20A (IntAct/BioGRID) [PMID 25281560, 34079125]; KIF20B (BioGRID) [PMID 34079125]; KIF22 (IntAct/BioGRID) [PMID 25281560, 34079125]; KIF23 (IntAct/BioGRID) [PMID 25281560, 34079125]; KIF2C (IntAct/BioGRID) [PMID 25281560]; KIF4A (IntAct/BioGRID) [PMID 25281560, 34079125]; KIFC1 (IntAct/BioGRID) [PMID 25281560, 34079125]; KMT2A (IntAct/BioGRID) [PMID 25281560, 34079125]; KMT2B (BioGRID) [PMID 34079125]; KNOP1 (BioGRID) [PMID 34079125].
H2BC7 interacts with KPNA3 (BioGRID) [PMID 34079125]; KPNA4 (IntAct) [PMID 22810585]; KPNB1 (IntAct) [PMID 15047060]; KRT17 (BioGRID) [PMID 29859926]; L3MBTL3 (IntAct/BioGRID) [PMID 25281560, 34079125]; LARP7 (BioGRID) [PMID 29845934]; LAS1L (BioGRID) [PMID 34079125]; LCK (IntAct) [PMID 15047060, 31980649]; LEMD3 (IntAct/BioGRID) [PMID 25281560, 34079125]; LIG3 (IntAct/BioGRID) [PMID 25281560, 33961781, 34079125]; LILRA3 (HPRD) [PMID 17158748]; LIN54 (BioGRID) [PMID 34079125]; LIN9 (IntAct/BioGRID) [PMID 25281560, 34079125]; LRIF1 (IntAct/BioGRID) [PMID 25281560, 34079125]; LRPPRC (IntAct) [PMID 15047060]; LRRC41 (BioGRID) [PMID 34079125]; LRWD1 (BioGRID) [PMID 34079125]; LSG1 (BioGRID) [PMID 34079125]; LYAR (IntAct/BioGRID) [PMID 17353931, 34079125]; MACROH2A1 (BioGRID/HPRD) [PMID 17158748, 33961781, 34079125]; MACROH2A2 (BioGRID) [PMID 33961781, 34079125]; MAGEB2 (IntAct) [PMID 17353931]; MAGOH (IntAct/BioGRID) [PMID 23084401]; MAP1B (BioGRID) [PMID 35777956]; MAPK7 (IntAct) [PMID 31980649].
H2BC7 interacts with MAX (BIND) [PMID 12808131]; MAZ (BioGRID) [PMID 34079125]; MBD4 (BioGRID) [PMID 34079125]; MBTD1 (BioGRID) [PMID 33961781]; MCM10 (IntAct/BioGRID) [PMID 25281560]; MCM2 (BioGRID) [PMID 25963833, 33961781]; MCM4 (BioGRID) [PMID 33961781]; MCM5 (BioGRID) [PMID 25963833]; MDC1 (BioGRID) [PMID 34079125]; MEAF6 (BioGRID) [PMID 33961781]; MECP2 (IntAct/BioGRID) [PMID 25281560, 34079125]; MEF2A (IntAct/BioGRID) [PMID 25609649]; MEN1 (IntAct/BioGRID) [PMID 25281560]; MEPCE (BioGRID) [PMID 29845934, 34079125]; METTL3 (IntAct/BioGRID) [PMID 25281560, 34079125]; MGA (BioGRID) [PMID 34079125]; MIDEAS (BioGRID) [PMID 34079125]; MIER1 (IntAct/BioGRID) [PMID 25281560, 33961781]; MIER3 (BioGRID) [PMID 33961781]; MIS18BP1 (IntAct/BioGRID) [PMID 25281560, 34079125]; MKI67 (BioGRID) [PMID 34079125]; MME (IntAct) [PMID 15047060]; MMS22L (BioGRID) [PMID 33961781]; MNAT1 (IntAct/BioGRID) [PMID 25281560]; MORC2 (IntAct/BioGRID) [PMID 25281560, 34079125].
H2BC7 interacts with MORC3 (IntAct/BioGRID) [PMID 25281560]; MORF4L1 (IntAct) [PMID 24463511]; MORF4L2 (IntAct/BioGRID) [PMID 24463511, 25281560]; MPG (IntAct/BioGRID) [PMID 25281560]; MPHOSPH6 (BioGRID) [PMID 34079125]; MPHOSPH8 (IntAct/BioGRID) [PMID 25281560, 34079125]; MRGBP (IntAct/BioGRID) [PMID 24463511, 25281560, 34079125]; MSH2 (BioGRID) [PMID 34079125]; MSH3 (BioGRID) [PMID 34079125]; MSH6 (BioGRID) [PMID 34079125]; MSL1 (IntAct/BioGRID) [PMID 25281560, 34079125]; MSL3 (IntAct/BioGRID) [PMID 25281560]; MTF2 (BioGRID) [PMID 34079125]; MUS81 (IntAct/BioGRID) [PMID 25281560]; MYBL2 (BioGRID) [PMID 34079125]; MYC (BIND) [PMID 12808131]; MYL12A (IntAct) [PMID 15047060]; MYL6 (IntAct) [PMID 15047060]; MYSM1 (BioGRID) [PMID 34079125]; NAP1L1 (IntAct) [PMID 24463511]; NAT10 (BioGRID) [PMID 34079125]; NCBP1 (BioGRID) [PMID 34079125]; NCBP3 (BioGRID) [PMID 34079125]; NCL (IntAct) [PMID 15047060]; NELFA (BioGRID) [PMID 34079125].
H2BC7 interacts with NFATC1 (IntAct/BioGRID) [PMID 25609649]; NFATC2IP (IntAct/BioGRID) [PMID 25281560, 34079125]; NFIA (BioGRID) [PMID 34079125]; NFIB (BioGRID) [PMID 34079125]; NFKB1 (IntAct) [PMID 25609649]; NFRKB (BioGRID) [PMID 34079125]; NIFK (BioGRID) [PMID 34079125]; NIPBL (BioGRID) [PMID 34079125]; NME2 (IntAct/BioGRID) [PMID 17353931]; NMNAT1 (BioGRID) [PMID 34079125]; NOL11 (BioGRID) [PMID 34079125]; NOL9 (BioGRID) [PMID 34079125]; NOP14 (BioGRID) [PMID 34079125]; NOSIP (BioGRID) [PMID 34079125]; NPAT (BioGRID) [PMID 33961781]; NPM1 (IntAct/BioGRID) [PMID 15047060, 26496610, 30532072, 34079125]; NPM3 (IntAct/BioGRID) [PMID 25281560]; NR2C2 (BioGRID) [PMID 34079125]; NSD1 (BioGRID) [PMID 34079125]; NSD2 (BioGRID) [PMID 34079125]; NSD3 (IntAct/BioGRID) [PMID 25281560, 34079125]; NSRP1 (BioGRID) [PMID 34079125]; NUBP2 (BioGRID) [PMID 34079125]; NUCKS1 (BioGRID) [PMID 34079125]; NUDT5 (IntAct/BioGRID) [PMID 25281560].
H2BC7 interacts with NUMA1 (BioGRID) [PMID 34079125]; NUSAP1 (IntAct/BioGRID) [PMID 25281560, 34079125]; NVL (BioGRID) [PMID 34079125]; NXF1 (BioGRID) [PMID 22658674]; ORC2 (BioGRID) [PMID 34079125]; ORC3 (BioGRID) [PMID 34079125]; ORC5 (BioGRID) [PMID 34079125]; PAICS (IntAct/BioGRID) [PMID 25281560]; PALB2 (IntAct/BioGRID) [PMID 25281560]; PAPOLA (BioGRID) [PMID 34079125]; PARG (IntAct/BioGRID) [PMID 25281560]; PARP1 (IntAct/BioGRID/HPRD) [PMID 17158748, 24463511, 28190768, 34079125]; PARP2 (IntAct/BioGRID) [PMID 25281560, 28190768, 33961781]; PBRM1 (BioGRID) [PMID 34079125]; PCGF1 (IntAct/BioGRID) [PMID 25281560]; PCYT1A (BioGRID) [PMID 34079125]; PDAP1 (IntAct/BioGRID) [PMID 25281560]; PDCD4 (IntAct/BioGRID) [PMID 25281560]; PDS5A (BioGRID) [PMID 34079125]; PDS5B (BioGRID) [PMID 34079125]; PHB1 (IntAct) [PMID 15047060]; PHC1 (IntAct/BioGRID) [PMID 25281560, 34079125]; PHC2 (IntAct/BioGRID) [PMID 25281560, 34079125]; PHC3 (BioGRID) [PMID 34079125]; PHF10 (BioGRID) [PMID 34079125].
H2BC7 interacts with PHF14 (BioGRID/HPRD) [PMID 17158748, 33961781, 34079125]; PHF2 (IntAct/BioGRID) [PMID 25281560, 34079125]; PHF3 (BioGRID) [PMID 34079125]; PHF6 (IntAct/BioGRID) [PMID 25281560]; PHIP (BioGRID) [PMID 34079125]; PIAS1 (BioGRID) [PMID 34079125]; PIAS2 (BioGRID) [PMID 34079125]; PIAS4 (BioGRID) [PMID 34079125]; PINX1 (IntAct/BioGRID) [PMID 17353931, 25281560, 34079125]; PLIN3 (IntAct/BioGRID) [PMID 25281560]; PML (BioGRID) [PMID 30532072]; PMS2 (IntAct/BioGRID) [PMID 25281560]; POGZ (BioGRID) [PMID 34079125]; POLA1 (BioGRID) [PMID 34079125]; POLA2 (BioGRID) [PMID 34079125]; POLB (IntAct/BioGRID) [PMID 25281560]; POLD1 (BioGRID) [PMID 34079125]; POLD3 (BioGRID) [PMID 34079125]; POLR3C (BioGRID) [PMID 34079125]; POTEE (BioGRID) [PMID 33961781]; PPAN (BioGRID) [PMID 34079125]; PPIL2 (IntAct/BioGRID) [PMID 25281560, 34079125]; PPM1G (IntAct/BioGRID) [PMID 25281560, 33961781, 34079125]; PPP1R2 (IntAct/BioGRID) [PMID 25281560]; PRC1 (IntAct/BioGRID) [PMID 25281560].
H2BC7 interacts with PRCC (BioGRID) [PMID 34079125]; PRDM15 (IntAct/BioGRID) [PMID 25281560]; PRKCB (IntAct) [PMID 31980649]; PRKDC (IntAct) [PMID 24463511]; PRMT5 (HPRD) [PMID 17158748]; PRPF31 (BioGRID) [PMID 34079125]; PRPF4 (BioGRID) [PMID 34079125]; PSIP1 (BioGRID) [PMID 34079125]; PSMD10 (IntAct/BioGRID) [PMID 17353931]; PSMD14 (BioGRID) [PMID 30745168]; PTMA (HPRD) [PMID 8814229]; PTPN11 (IntAct/BioGRID) [PMID 25281560]; PTPN2 (BioGRID) [PMID 34079125]; PUS7 (BioGRID) [PMID 34079125]; PWWP2A (IntAct/BioGRID) [PMID 25281560, 34079125]; QSER1 (BioGRID) [PMID 34079125]; RACGAP1 (IntAct/BioGRID) [PMID 25281560, 34079125]; RACK1 (IntAct) [PMID 15047060]; RAD18 (BioGRID) [PMID 34079125]; RAD23B (IntAct/BioGRID) [PMID 25281560]; RAD51AP1 (IntAct/BioGRID) [PMID 25281560, 34079125]; RAD51B (IntAct/HPRD) [PMID 14595808]; RADX (BioGRID) [PMID 34079125]; RAI1 (IntAct/BioGRID) [PMID 25281560, 34079125]; RAN (IntAct/HPRD) [PMID 15047060, 17158748].
H2BC7 interacts with RARA (BioGRID) [PMID 26496610, 30532072, 34079125]; RB1 (BioGRID) [PMID 34079125]; RBBP4 (BioGRID) [PMID 34079125]; RBBP5 (BioGRID) [PMID 34079125]; RBM34 (BioGRID) [PMID 34079125]; RCC1 (HPRD) [PMID 17158748]; RCC2 (IntAct/BioGRID) [PMID 25281560]; RCOR1 (BioGRID) [PMID 34079125]; RECQL (IntAct/BioGRID) [PMID 25281560, 34079125]; RECQL4 (BioGRID) [PMID 29229926]; RECQL5 (IntAct/BioGRID) [PMID 25281560]; REXO4 (BioGRID) [PMID 34079125]; RFC1 (IntAct/BioGRID) [PMID 25281560, 34079125]; RFC4 (BioGRID) [PMID 34079125]; RFX5 (IntAct/BioGRID) [PMID 25281560, 34079125]; RIF1 (BioGRID) [PMID 34079125]; RING1 (BioGRID) [PMID 34079125]; RIOK1 (BioGRID) [PMID 21081503]; RIOX2 (BioGRID) [PMID 34079125]; RLF (IntAct/BioGRID) [PMID 25281560, 34079125]; RNASEH2A (IntAct/BioGRID) [PMID 25281560]; RNASEH2B (IntAct/BioGRID) [PMID 25281560, 34079125]; RNF169 (IntAct/BioGRID) [PMID 25281560, 34079125]; RNF2 (IntAct/DIP/BioGRID) [PMID 21179169, 34079125]; RNF4 (BioGRID) [PMID 32521226].
H2BC7 interacts with RP9 (BioGRID) [PMID 34079125]; RPA2 (BioGRID) [PMID 34079125]; RPA3 (BioGRID) [PMID 34079125]; RPL11 (IntAct) [PMID 15047060]; RPL18 (IntAct) [PMID 15047060]; RPL22 (IntAct) [PMID 15047060]; RPL7 (IntAct) [PMID 15047060]; RPL7A (IntAct) [PMID 15047060]; RPLP0 (IntAct) [PMID 15047060]; RPLP1 (IntAct) [PMID 15047060]; RPS10 (IntAct) [PMID 15047060]; RPS12 (IntAct) [PMID 15047060]; RPS13 (IntAct) [PMID 15047060]; RPS18 (IntAct) [PMID 15047060]; RPS19 (IntAct) [PMID 15047060]; RPS24 (IntAct) [PMID 15047060]; RPS27L (BioGRID) [PMID 34079125]; RPS3A (IntAct) [PMID 15047060]; RPS4X (IntAct) [PMID 15047060]; RPS7 (IntAct) [PMID 15047060]; RPS8 (IntAct) [PMID 15047060]; RPS9 (IntAct) [PMID 15047060]; RPSA (IntAct) [PMID 15047060]; RPUSD2 (BioGRID) [PMID 34079125]; RREB1 (BioGRID) [PMID 34079125].
H2BC7 interacts with RRP15 (BioGRID) [PMID 34079125]; RSF1 (IntAct/BioGRID) [PMID 25281560, 34079125]; RSRC2 (IntAct/BioGRID) [PMID 25281560]; RTF1 (BioGRID) [PMID 34079125]; RUVBL1 (IntAct/BioGRID) [PMID 24463511, 33961781]; RUVBL2 (IntAct/BioGRID) [PMID 24463511, 33961781]; RYBP (IntAct) [PMID 34316702]; SARNP (BioGRID) [PMID 34079125]; SBNO1 (BioGRID) [PMID 34079125]; SCAF11 (BioGRID) [PMID 34079125]; SCML2 (BioGRID) [PMID 34079125]; SDCBP (IntAct/BioGRID) [PMID 25281560]; SDE2 (IntAct/BioGRID) [PMID 25281560]; SDHA (IntAct/BioGRID) [PMID 29128334]; SENP6 (BioGRID) [PMID 34079125]; SGF29 (IntAct/BioGRID) [PMID 25281560, 34079125]; SGO1 (IntAct/BioGRID) [PMID 25281560]; SGO2 (IntAct/BioGRID) [PMID 25281560]; SIRT1 (IntAct/BioGRID) [PMID 19343720]; SLBP (IntAct/BioGRID) [PMID 25281560]; SLC4A1AP (BioGRID) [PMID 34079125]; SLFN11 (BioGRID) [PMID 33536335, 34079125]; SLU7 (BioGRID) [PMID 34079125]; SLX9 (BioGRID) [PMID 34079125]; SMARCA1 (BioGRID) [PMID 34079125].
H2BC7 interacts with SMARCA4 (BioGRID) [PMID 34079125]; SMARCA5 (BioGRID) [PMID 34079125]; SMARCAD1 (BioGRID) [PMID 34079125]; SMARCC1 (BioGRID) [PMID 34079125]; SMARCC2 (BioGRID) [PMID 34079125]; SMARCE1 (BioGRID) [PMID 34079125]; SMCHD1 (IntAct/BioGRID) [PMID 25281560, 34079125]; SMNDC1 (BioGRID) [PMID 34079125]; SNW1 (BioGRID) [PMID 34079125]; SPAG7 (IntAct/BioGRID) [PMID 25281560, 34079125]; SPEN (BioGRID) [PMID 34079125]; SPRTN (BioGRID) [PMID 23254330]; SRBD1 (IntAct/BioGRID) [PMID 25281560, 34079125]; SRCAP (IntAct/BioGRID) [PMID 24463511, 25281560, 33961781, 34079125]; SRFBP1 (BioGRID) [PMID 34079125]; SRSF2 (BioGRID) [PMID 34079125]; SS18L2 (BioGRID) [PMID 33961781]; SSRP1 (IntAct/BioGRID) [PMID 15047060, 24463511, 33961781, 34079125]; STAG1 (BioGRID) [PMID 34079125]; STAG2 (BioGRID) [PMID 34079125]; STEEP1 (BioGRID) [PMID 34079125]; SUB1 (BioGRID) [PMID 34079125]; SUGP1 (BioGRID) [PMID 34079125]; SUGT1 (IntAct/BioGRID) [PMID 25281560]; SUPT16H (IntAct/BioGRID) [PMID 24463511, 33961781, 34079125].
H2BC7 interacts with SUPT5H (BioGRID) [PMID 34079125]; SUZ12 (IntAct/BioGRID) [PMID 25281560, 34079125]; TADA3 (BioGRID) [PMID 34079125]; TAF1 (BIND) [PMID 12808131]; TAF5L (BioGRID) [PMID 34079125]; TAGLN2 (IntAct/BioGRID) [PMID 25281560]; TASOR (BioGRID) [PMID 34079125]; TBCB (IntAct/BioGRID) [PMID 25281560]; TCERG1 (BioGRID) [PMID 34079125]; TCF20 (BioGRID) [PMID 34079125]; TDP1 (BioGRID) [PMID 34079125]; TERF2 (IntAct/BioGRID) [PMID 25281560, 34079125]; TET2 (BioGRID) [PMID 29735542]; TEX10 (BioGRID) [PMID 33961781, 34079125]; TGM2 (HPRD) [PMID 9973324]; TMPO (IntAct/BioGRID) [PMID 26496610, 34079125]; TNPO1 (IntAct) [PMID 15047060]; TONSL (BioGRID) [PMID 33961781]; TOP1 (BioGRID/HPRD) [PMID 17158748, 34079125]; TOP2A (BioGRID) [PMID 34079125]; TOP2B (BioGRID) [PMID 34079125]; TOPBP1 (IntAct/BioGRID) [PMID 25281560]; TOR1AIP1 (IntAct/BioGRID) [PMID 25281560, 34079125]; TP53BP1 (IntAct) [PMID 27462807]; TP53BP2 (IntAct/BioGRID) [PMID 25416956].
H2BC7 interacts with TPD52 (IntAct/BioGRID) [PMID 25281560]; TPX2 (IntAct/BioGRID) [PMID 25281560, 34079125]; TRIM24 (BioGRID) [PMID 34079125]; TRIM29 (BioGRID) [PMID 26381412]; TRIM41 (BioGRID) [PMID 33961781]; TRIP12 (IntAct/BioGRID) [PMID 25281560, 34079125]; TRMT5 (BioGRID) [PMID 34079125]; TRMT6 (BioGRID) [PMID 34079125]; TRRAP (IntAct/BioGRID) [PMID 24463511, 33961781]; TSR1 (IntAct/BioGRID) [PMID 25281560, 34079125]; TUBA1A (IntAct) [PMID 15047060]; TUBB (IntAct) [PMID 15047060]; UBB (IntAct) [PMID 15047060, 27462807]; UBE2A (BioGRID) [PMID 28031328]; UBE2O (IntAct/BioGRID) [PMID 25281560]; UBR2 (BioGRID) [PMID 22616001]; UBTF (BioGRID) [PMID 33961781, 34079125]; UBXN7 (BioGRID) [PMID 34079125]; UGT2B7 (IntAct) [PMID 24366439]; UHRF1 (IntAct/BioGRID) [PMID 25281560, 34079125]; UIMC1 (IntAct/BioGRID) [PMID 25281560, 34079125]; UNG (IntAct/BioGRID) [PMID 25281560]; UPF3B (IntAct/BioGRID) [PMID 25281560]; USP3 (BioGRID) [PMID 34079125]; USP39 (BioGRID) [PMID 34079125].
H2BC7 interacts with USP48 (IntAct/BioGRID) [PMID 25281560, 33903120, 34079125]; UTP14A (BioGRID) [PMID 34079125]; UTP3 (BioGRID) [PMID 34079125]; VDAC1 (IntAct/BioGRID) [PMID 15047060, 29128334]; VDAC2 (IntAct) [PMID 15047060]; VDAC3 (IntAct) [PMID 15047060]; VHL (IntAct/BioGRID) [PMID 17353931]; VIM (IntAct) [PMID 15047060]; VIRMA (BioGRID) [PMID 29507755]; VPS72 (IntAct/BioGRID) [PMID 24463511, 25281560, 33961781, 34079125]; VRK1 (IntAct/BioGRID) [PMID 25281560, 34079125]; VRK2 (BioGRID) [PMID 34079125]; WAPL (BioGRID) [PMID 34079125]; WDR43 (BioGRID) [PMID 34079125]; WDR70 (BioGRID) [PMID 34079125]; WDR76 (IntAct/BioGRID) [PMID 25281560]; WDR77 (HPRD) [PMID 17158748]; WIZ (BioGRID) [PMID 34079125]; WRAP73 (BioGRID) [PMID 34079125]; XPC (IntAct/BioGRID) [PMID 25281560, 33961781]; XRCC1 (IntAct/BioGRID) [PMID 25281560, 34079125]; XRCC5 (IntAct/BioGRID/HPRD) [PMID 17158748, 24463511, 34079125]; XRCC6 (IntAct/BioGRID/HPRD) [PMID 17158748, 24463511, 34079125]; YBX1 (IntAct) [PMID 15047060]; YEATS4 (IntAct/BioGRID) [PMID 24463511, 25281560, 33961781, 34079125].
H2BC7 interacts with YJU2 (IntAct/BioGRID) [PMID 25281560]; YWHAB (IntAct/BioGRID) [PMID 25281560]; YWHAQ (BioGRID) [PMID 15161933]; ZBTB24 (IntAct/BioGRID) [PMID 25281560]; ZC3HC1 (IntAct/BioGRID) [PMID 25281560, 34079125]; ZEB1 (BioGRID) [PMID 34079125]; ZFP91 (IntAct/BioGRID) [PMID 25281560]; ZHX3 (BioGRID) [PMID 34079125]; ZKSCAN4 (IntAct/BioGRID) [PMID 25281560, 34079125]; ZMAT2 (IntAct/BioGRID) [PMID 25281560, 34079125]; ZMYM2 (BioGRID) [PMID 34079125]; ZMYM3 (BioGRID) [PMID 34079125]; ZMYM4 (BioGRID) [PMID 34079125]; ZMYND8 (BioGRID) [PMID 34079125]; ZNF148 (BioGRID) [PMID 34079125]; ZNF174 (IntAct/BioGRID) [PMID 25281560, 34079125]; ZNF226 (IntAct/BioGRID) [PMID 25281560]; ZNF24 (BioGRID) [PMID 34079125]; ZNF280C (BioGRID) [PMID 34079125]; ZNF280D (BioGRID) [PMID 34079125]; ZNF281 (BioGRID) [PMID 34079125]; ZNF292 (BioGRID) [PMID 34079125]; ZNF362 (IntAct/BioGRID) [PMID 25281560, 34079125]; ZNF384 (BioGRID) [PMID 34079125]; ZNF512 (IntAct/BioGRID) [PMID 25281560, 34079125].
H2BC7 interacts with ZNF512B (IntAct/BioGRID) [PMID 25281560, 34079125]; ZNF592 (BioGRID) [PMID 34079125]; ZNF629 (IntAct/BioGRID) [PMID 25281560]; ZNF644 (BioGRID) [PMID 34079125]; ZNF687 (BioGRID) [PMID 34079125]; ZNF711 (BioGRID) [PMID 34079125]; ZNF768 (IntAct/BioGRID) [PMID 25281560]; ZNF8 (IntAct/BioGRID) [PMID 25281560, 34079125]; ZNHIT1 (IntAct/BioGRID) [PMID 24463511, 33961781]; ZRANB2 (BioGRID) [PMID 34079125]; ZSCAN21 (BioGRID) [PMID 34079125].